Organism: Homo sapiens
Source: Enrichr library Enrichr Users Contributed Lists 2020
Set type: gene lists contributed by users
Resource: https://maayanlab.cloud/Enrichr

Genes (89):
- NGF (nerve growth factor)
- DBP (D-box binding PAR bZIP transcription factor)
- ASPSCR1 (ASPSCR1 tether for SLC2A4, UBX domain containing)
- ACTR1B (actin related protein 1B)
- APOA1 (apolipoprotein A1)
- SRP9 (signal recognition particle 9)
- NSFL1C (NSFL1 cofactor)
- GC (GC vitamin D binding protein)
- ZMYND19 (zinc finger MYND-type containing 19)
- EDARADD (EDAR associated via death domain)
- NME2 (NME/NM23 nucleoside diphosphate kinase 2)
- EEF1A1 (eukaryotic translation elongation factor 1 alpha 1)
- DDAH1 (dimethylarginine dimethylaminohydrolase 1)
- PHB2 (prohibitin 2)
- MDH1 (malate dehydrogenase 1)
- RBP4 (retinol binding protein 4)
- FKBP5 (FKBP prolyl isomerase 5)
- FUBP1 (far upstream element binding protein 1)
- ZFYVE19 (zinc finger FYVE-type containing 19)
- RCN1 (reticulocalbin 1)
- PRKCSH (PRKCSH beta subunit of glucosidase II)
- YWHAE (tyrosine 3-monooxygenase/tryptophan 5-monooxygenase activation protein epsilon)
- CALR (calreticulin)
- LMNB2 (lamin B2)
- GNB1 (G protein subunit beta 1)
- C1QBP (complement C1q binding protein)
- NME1-NME2 (NME1-NME2 readthrough)
- CALM1 (calmodulin 1)
- ACADSB (acyl-CoA dehydrogenase short/branched chain)
- LNPEP (leucyl and cystinyl aminopeptidase)
- HSP90B2P (heat shock protein 90 beta family member 2, pseudogene)
- GRHPR (glyoxylate and hydroxypyruvate reductase)
- GSTO1 (glutathione S-transferase omega 1)
- NME2P1 (NME2 pseudogene 1)
- FGG (fibrinogen gamma chain)
- FLOT1 (flotillin 1)
- TALDO1 (transaldolase 1)
- COL1A2 (collagen type I alpha 2 chain)
- PGRMC1 (progesterone receptor membrane component 1)
- AMH (anti-Mullerian hormone)
- HSP90B1 (heat shock protein 90 beta family member 1)
- PA2G4 (proliferation-associated 2G4)
- P4HB (prolyl 4-hydroxylase subunit beta)
- FGA (fibrinogen alpha chain)
- EIF2B3 (eukaryotic translation initiation factor 2B subunit gamma)
- TTR (transthyretin)
- OGN (osteoglycin)
- ADAMTS15 (ADAM metallopeptidase with thrombospondin type 1 motif 15)
- A1BG (alpha-1-B glycoprotein)
- KRT2 (keratin 2)
- SETSIP (SET like protein)
- CAMK2B (calcium/calmodulin dependent protein kinase II beta)
- HNRNPA3 (heterogeneous nuclear ribonucleoprotein A3)
- PSMB8 (proteasome 20S subunit beta 8)
- CCT8 (chaperonin containing TCP1 subunit 8)
- DHRS4L1 (dehydrogenase/reductase 4 like 1 (pseudogene))
- CCT3 (chaperonin containing TCP1 subunit 3)
- SMC3 (structural maintenance of chromosomes 3)
- ACO2 (aconitase 2)
- MDH2 (malate dehydrogenase 2)
- VDAC1 (voltage dependent anion channel 1)
- ANXA5 (annexin A5)
- CPT1A (carnitine palmitoyltransferase 1A)
- RBP1 (retinol binding protein 1)
- OLFML3 (olfactomedin like 3)
- TUBB (tubulin beta class I)
- DRP2 (dystrophin related protein 2)
- BDNF (brain derived neurotrophic factor)
- HYOU1 (hypoxia up-regulated 1)
- FKBP3 (FKBP prolyl isomerase 3)
- SIRT2 (sirtuin 2)
- SET (SET nuclear proto-oncogene)
- PSMC6 (proteasome 26S subunit, ATPase 6)
- EEF1A1P5 (eukaryotic translation elongation factor 1 alpha 1 pseudogene 5)
- ST3GAL3 (ST3 beta-galactoside alpha-2,3-sialyltransferase 3)
- AK3 (adenylate kinase 3)
- SERPINC1 (serpin family C member 1)
- SDF2 (stromal cell derived factor 2)
- IL6ST (interleukin 6 cytokine family signal transducer)
- PSMC3 (proteasome 26S subunit, ATPase 3)
- DHRS4L2 (dehydrogenase/reductase 4 like 2)
- PKM (pyruvate kinase M1/2)
- GSTM2 (glutathione S-transferase mu 2)
- DHRS4 (dehydrogenase/reductase 4)
- KHSRP (KH-type splicing regulatory protein)
- PEBP1 (phosphatidylethanolamine binding protein 1)
- GANAB (glucosidase II alpha subunit)
- APP (amyloid beta precursor protein)
- PPIA (peptidylprolyl isomerase A)

Gene list: dehghan, dataset: a1271dcb68037de75ae77ffe8d628074
